# intramembranous ossification (GO:0001957)

Organism: Homo sapiens
Source: miEAA, GO Annotations indirect mature

microRNAs (6):
hsa-miR-484, hsa-miR-7-5p, hsa-miR-125a-3p, hsa-miR-491-5p, hsa-miR-149-5p, hsa-miR-34c-5p
